# MIR205HG (MIR205 host gene)

Organism: Homo sapiens
Source: LncTarD

Positively regulated targets (5):
- FOXP2 (forkhead box P2): Cervical cancer, ceRNA(miR-122-5p), tumor growth(+); PMID 31023531
- KRT17 (keratin 17): Cervical cancer, cell proliferation(+);cell migration(+);apoptosis process(-); PMID 31655037
- VEGFA (vascular endothelial growth factor A): Melanoma, ceRNA(miR-299-3p), cell growth(+);cancer progression(+); PMID 33535182
- SOX4 (SRY-box transcription factor 4): Esophagus squamous cell carcinoma, ceRNA(miR-214), cancer progression(+); PMID 33376358
- TWIST2 (twist family bHLH transcription factor 2): Osteosarcoma, ceRNA(miR-2114-3p), cell invasion(+); PMID 33949284

Negatively regulated targets (1):
- SRSF1 (serine and arginine rich splicing factor 1): Cervical cancer, cell proliferation(+);cell migration(+);apoptosis process(-); PMID 31655037
